Organism: Mus musculus (genes given as human orthologs)
Source: Harmonizome dataset MPO Gene-Phenotype Associations
Set type: phenotype
Association: gene-phenotype associations from phenotyping studies of knockout mice
Measurement: association by various assays depending on phenotype

Genes (21):
- ATP2A2 (ATPase sarcoplasmic/endoplasmic reticulum Ca2+ transporting 2)
- DES (desmin)
- DNM1L (dynamin 1L)
- FGF2 (fibroblast growth factor 2)
- GLRX3 (glutaredoxin 3)
- HPRT1 (hypoxanthine phosphoribosyltransferase 1)
- IDUA (alpha-L-iduronidase)
- ITGB3 (integrin subunit beta 3)
- MYBPC3 (myosin binding protein C3)
- MYH6 (myosin heavy chain 6)
- NDUFS6 (NADH:ubiquinone oxidoreductase subunit S6)
- NOS1 (nitric oxide synthase 1)
- NOS3 (nitric oxide synthase 3)
- PIK3CG (phosphatidylinositol-4,5-bisphosphate 3-kinase catalytic subunit gamma)
- PLN (phospholamban)
- PRKG1 (protein kinase cGMP-dependent 1)
- SLC8A1 (solute carrier family 8 member A1)
- SRL (sarcalumenin)
- TERC (telomerase RNA component)
- TIMP3 (TIMP metallopeptidase inhibitor 3)
- VEGFA (vascular endothelial growth factor A)

Gene set: abnormal cardiac muscle relaxation
altered ability of the cardiac/heart muscle to lengthen following contractions, often measured by dP/dt min (Mammalian Phenotype Ontology, MP_0004084)
Link: http://www.informatics.jax.org/searches/Phat.cgi?id=MP:0004084
